Organism: Homo sapiens
Source: Rat Genome Database disease ontology annotations
Evidence codes: IAGP association of genotype and phenotype

Genes annotated directly (1):
- SURF1 (SURF1 cytochrome c oxidase assembly factor): IAGP from ClinVar; IAGP from ClinVar PMID:28429146

Disease: Leigh Syndrome due to Mitochondrial Complex IV Deficiency
Identifier: DOID:9000658
Parent terms: is a Leigh disease
